Organism: Homo sapiens
Source: Harmonizome dataset COSMIC Cell Line Gene CNV Profiles
Set type: cell line
Association: gene-cell line associations by copy number variation of gene across cell lines
Measurement: copy number variation by microarray

Low copy number (11):
- TMPRSS11E (transmembrane serine protease 11E)
- ELK2AP (ETS transcription factor ELK2A, pseudogene)
- FAF1 (Fas associated factor 1)
- CDKN2C (cyclin dependent kinase inhibitor 2C)
- IGHD (immunoglobulin heavy constant delta)
- OR52N5 (olfactory receptor family 52 subfamily N member 5)
- SIGLEC14 (sialic acid binding Ig like lectin 14)
- PSG4 (pregnancy specific beta-1-glycoprotein 4)
- HCG4B (HLA complex group 4B)
- LOC284344 (uncharacterized LOC284344)
- OR52N1 (olfactory receptor family 52 subfamily N member 1)

Gene set: OPM-2
